Organism: Arabidopsis thaliana
Source: Gene Ontology annotations
Aspect: biological process
Evidence codes: IEA electronic annotation

Genes annotated directly (1):
- AT1G17160 (pfkB-like carbohydrate kinase family protein): involved in, IEA

GO term: D-ribose catabolic process
The chemical reactions and pathways resulting in the breakdown of D-ribose (ribo-pentose).
Identifier: GO:0019303
Synonyms: D-ribose breakdown; D-ribose catabolism; D-ribose degradation
Parent terms: is a D-ribose metabolic process; is a pentose catabolic process
